thrombosis
Mus musculus (genes given as human orthologs), Harmonizome dataset MPO Gene-Phenotype Associations

formation within a tissue or the vascular lumen of a thrombus, an aggregation of coagulated blood containing platelets, fibrin, and entrapped cellular elements (Mammalian Phenotype Ontology, MP_0005048)

Link: http://www.informatics.jax.org/searches/Phat.cgi?id=MP:0005048
Set type: phenotype
Association: gene-phenotype associations from phenotyping studies of knockout mice
Measurement: association by various assays depending on phenotype

Genes (70):
ABCA5 ACKR3 ADAMTS13 AHR ALOX12 ANK1 ANXA2 APOE BMAL1 CD36 CD40LG CTSD E2F3 EPCAM F2RL2 F2RL3 F3 F5 FBLN5 FBN1 FERMT3 FGG FLNA FOXP3 FSHR
GDF15 GOLM1 GP1BB GPX3 HMOX1 ITGB3 JUP KNG1 LAT MYH6 NOS3 NOTCH3 NT5E PDGFRB PDLIM1 PDLIM7 PF4 PLAT PLAU PLG PPP1R13L PRDX6 PROC PROCR PROS1
PROZ PTGER3 PTGIR PTGS2 RAP1B RHBDF1 SERPINA10 SERPINC1 SERPIND1 SMAD6 SPTA1 SPTB STIM1 SULT1E1 TFPI TGFB1 THBD TREX1 TUSC2 WRN
